Compound: GLUCARPIDASE
Species: Homo sapiens
Database: DGIdb

Targets (7):
- NTRK1 (neurotrophic receptor tyrosine kinase 1): PharmGKB
- GATA3 (GATA binding protein 3): PharmGKB
- SLCO1B1 (solute carrier organic anion transporter family member 1B1): PharmGKB
- INSRR (insulin receptor related receptor): PharmGKB
- ARID5B (AT-rich interaction domain 5B): PharmGKB
- ADAMTSL4-AS1 (ADAMTSL4 antisense RNA 1): TTD
- ABCC4 (ATP binding cassette subfamily C member 4 (PEL blood group)): PharmGKB
